# CYP4F3

Organism: Homo sapiens
Source: miEAA, NPInter mature

microRNAs (25):
- hsa-miR-1279
- hsa-miR-106b-3p
- hsa-miR-875-3p
- hsa-miR-200b-3p
- hsa-miR-198
- hsa-miR-1323
- hsa-miR-20b-3p
- hsa-miR-17-3p
- hsa-miR-526b-3p
- hsa-miR-93-3p
- hsa-miR-3163
- hsa-miR-4263
- hsa-miR-944
- hsa-miR-4282
- hsa-miR-4275
- hsa-miR-519d-3p
- hsa-miR-548o-3p
- hsa-miR-126-3p
- hsa-miR-548c-3p
- hsa-miR-3145-3p
- hsa-miR-576-3p
- hsa-miR-106a-3p
- hsa-miR-448
- hsa-miR-20a-3p
- hsa-miR-200a-3p
